Organism: Mus musculus
Source: miEAA, NPInter mature

microRNAs (7):
- mmu-miR-140-5p
- mmu-miR-324-5p
- mmu-miR-326-3p
- mmu-miR-330-5p
- mmu-miR-431-5p
- mmu-miR-6339
- mmu-miR-876-5p

microRNA set: NONMMUG006641
